microRNA set: peptide transport (GO:0015833)
Species: Homo sapiens
Database: miEAA, GO Annotations indirect mature

microRNAs (8):
- hsa-miR-124-3p
- hsa-miR-346
- hsa-miR-31-5p
- hsa-miR-335-5p
- hsa-miR-210-3p
- hsa-miR-24-3p
- hsa-miR-21-5p
- hsa-miR-26a-5p
